MP_ABNORMAL_RESPONSE_TO_RADIATION
Mus musculus, MSigDB 2026.2.Mm, Mammalian Phenotype Ontology

any anomaly in the physiological changes induced by ionizing radiation such as UV light, X-rays, or gamma rays

Exact source: MP:0012734

Members (130):
- Abraxas1 (BRCA1 A complex subunit)
- Akt1 (Akt serine/threonine kinase 1)
- Ang (angiogenin, ribonuclease, RNase A family, 5)
- Apbb1 (amyloid beta precursor protein binding family B member 1)
- Apex1 (apurinic/apyrimidinic endonuclease 1)
- Apex2 (apurinic/apyrimidinic endonuclease 2)
- Atm (ataxia telangiectasia mutated)
- Bad (BCL2-associated agonist of cell death)
- Bbc3 (BCL2 binding component 3)
- Bid (BH3 interacting domain death agonist)
- Brca1 (breast cancer 1, early onset)
- Brca2 (breast cancer 2, early onset)
- Casp9 (caspase 9)
- Ccng1 (cyclin G1)
- Cdc25a (cell division cycle 25A)
- Cdkn1a (cyclin dependent kinase inhibitor 1A)
- Chd2 (chromodomain helicase DNA binding protein 2)
- Chek2 (checkpoint kinase 2)
- Cops6 (COP9 signalosome subunit 6)
- Cradd (CASP2 and RIPK1 domain containing adaptor with death domain)
- Crebbp (CREB binding protein)
- Cul9 (cullin 9)
- Cycs (cytochrome c, somatic)
- Cyren (cell cycle regulator of NHEJ)
- Dclre1c (DNA cross-link repair 1C)
- Ddb2 (damage specific DNA binding protein 2)
- Ddias (DNA damage-induced apoptosis suppressor)
- Ddx39b (DEAD box helicase 39b)
- Dino (damage induced long noncoding RNA)
- Eef1a2 (eukaryotic translation elongation factor 1 alpha 2)
- Elavl1 (ELAV like RNA binding protein 1)
- Erc1 (ELKS/RAB6-interacting/CAST family member 1)
- Ercc2 (excision repair cross-complementing rodent repair deficiency, complementation group 2)
- Ercc3 (excision repair cross-complementing rodent repair deficiency, complementation group 3)
- Ewsr1 (Ewing sarcoma breakpoint region 1)
- Fancd2 (Fanconi anemia, complementation group D2)
- Fen1 (flap structure specific endonuclease 1)
- Fus (fused in sarcoma)
- Gpx1 (glutathione peroxidase 1)
- Gpx4 (glutathione peroxidase 4)
- H1f2 (H1.2 linker histone, cluster member)
- H2ax (H2A.X variant histone)
- Hells (helicase, lymphoid specific)
- Hint1 (histidine triad nucleotide binding protein 1)
- Hmgn1 (high mobility group nucleosomal binding domain 1)
- Immt (inner membrane protein, mitochondrial)
- Ing1 (inhibitor of growth family, member 1)
- Ip6k2 (inositol hexaphosphate kinase 2)
- Jam2 (junction adhesion molecule 2)
- Kcnj8 (potassium inwardly-rectifying channel, subfamily J, member 8)
- Kitl (kit ligand)
- Kmt2e (lysine (K)-specific methyltransferase 2E)
- Lig4 (ligase IV, DNA, ATP-dependent)
- Map2k6 (mitogen-activated protein kinase kinase 6)
- Mc1r (melanocortin 1 receptor)
- Mcm8 (minichromosome maintenance 8 homologous recombination repair factor)
- Mcm9 (minichromosome maintenance 9 homologous recombination repair factor)
- Mcph1 (microcephaly, primary autosomal recessive 1)
- Mdc1 (mediator of DNA damage checkpoint 1)
- Mdm2 (MDM2 proto-oncogene)
- Mdm4 (MDM4 regulator of p53)
- Mre11a (MRE11A homolog A, double strand break repair nuclease)
- Mta1 (metastasis associated 1)
- Mus81 (MUS81 structure-specific endonuclease subunit)
- Mxd3 (Max dimerization protein 3)
- Nabp2 (nucleic acid binding protein 2)
- Nbn (nibrin)
- Nhej1 (non-homologous end joining factor 1)
- Ninj1 (ninjurin 1)
- Nos2 (nitric oxide synthase 2, inducible)
- Ociad1 (OCIA domain containing 1)
- Parg (poly (ADP-ribose) glycohydrolase)
- Parp1 (poly (ADP-ribose) polymerase family, member 1)
- Parp14 (poly (ADP-ribose) polymerase family, member 14)
- Parp2 (poly (ADP-ribose) polymerase family, member 2)
- Paxip1 (PAX interacting (with transcription-activation domain) protein 1)
- Paxx (non-homologous end joining factor)
- Per2 (period circadian clock 2)
- Perp (PERP, TP53 apoptosis effector)
- Pmaip1 (phorbol-12-myristate-13-acetate-induced protein 1)
- Pml (promyelocytic leukemia)
- Pnp (purine-nucleoside phosphorylase)
- Prap1 (proline-rich acidic protein 1)
- Prkdc (protein kinase, DNA activated, catalytic polypeptide)
- Ptch1 (patched 1)
- Ptgs1 (prostaglandin-endoperoxide synthase 1)
- Ptpn6 (protein tyrosine phosphatase, non-receptor type 6)
- Rad50 (RAD50 double strand break repair protein)
- Rad51 (RAD51 recombinase)
- Rad51d (RAD51 paralog D)
- Rad54b (RAD54 homolog B (S. cerevisiae))
- Rad54l (RAD54 like (S. cerevisiae))
- Rad9b (RAD9 checkpoint clamp component B)
- Rassf1 (Ras association (RalGDS/AF-6) domain family member 1)
- Rbm38 (RNA binding motif protein 38)
- Rif1 (replication timing regulatory factor 1)
- Rnf126 (ring finger protein 126)
- Rnf168 (ring finger protein 168)
- Rnf7 (ring finger protein 7)
- Rnf8 (ring finger protein 8)
- Rpl27a (ribosomal protein L27A)
- Rprm (reprimo, TP53 dependent G2 arrest mediator candidate)
- Scai (suppressor of cancer cell invasion)
- Sirt1 (sirtuin 1)
- Sirt6 (sirtuin 6)
- Smc1a (structural maintenance of chromosomes 1A)
- Snai2 (snail family zinc finger 2)
- Sod2 (superoxide dismutase 2, mitochondrial)
- Spindoc (spindlin interactor and repressor of chromatin binding)
- Stat6 (signal transducer and activator of transcription 6)
- Stk38 (serine/threonine kinase 38)
- Swap70 (SWA-70 protein)
- Tigar (Trp53 induced glycolysis regulatory phosphatase)
- Tnfrsf10b (tumor necrosis factor receptor superfamily, member 10b)
- Trp53 (transformation related protein 53)
- Trp53bp1 (transformation related protein 53 binding protein 1)
- Trp63 (transformation related protein 63)
- Trp73 (transformation related protein 73)
- Tsn (translin)
- Tsnax (translin-associated factor X)
- Tyr (tyrosinase)
- Uimc1 (ubiquitin interaction motif containing 1)
- Usp1 (ubiquitin specific peptidase 1)
- Usp4 (ubiquitin specific peptidase 4)
- Wee1 (WEE 1 homolog 1 (S. pombe))
- Xrcc2 (X-ray repair complementing 2)
- Xrcc4 (X-ray repair complementing 4)
- Xrcc5 (X-ray repair complementing 5)
- Xrcc6 (X-ray repair cross complementing 6)
- Zfp768 (zinc finger protein 768)
